# Chromosome 16

Organism: Rattus norvegicus
Source: miEAA, miRBase Chromosomes precursor

microRNAs (3):
rno-mir-383 rno-mir-3075 rno-mir-346
